Kinase: MOK (MOK protein kinase)
Organism: Homo sapiens
Source: KEA3, HIPPIE library
Content: binding partners from HIPPIE

Interacting proteins (21):
ANXA2, CAMK2D, CCNB1, CDC37, CLPB, DGKD, ECHDC1, H1-3, HUWE1, IMPDH1, INSR, JUN, MAPK6, MOK, MYC, NAA50, PNPO, PRP4K, S100P, SDF4, WDR18
